# NADPH binding

Organism: Aspergillus nidulans FGSC A4
Source: Gene Ontology annotations
Aspect: molecular function
Evidence codes: IDA direct assay; ISS sequence or structural similarity

Binding to the reduced form, NADPH, of nicotinamide-adenine dinucleotide phosphate, a coenzyme involved in many redox and biosynthetic reactions.

Genes annotated directly (1):
- tsc10: enables, ISS

Shown not to apply (1):
- nmrA: enables, IDA PMID:12764138

Identifier: GO:0070402
Synonyms: NADP (reduced) binding; reduced NADP binding; reduced nicotinamide adenine dinucleotide phosphate binding
Parent terms: is a anion binding; is a NADP binding
